GO term: induction of positive chemotaxis
Species: Macaca mulatta
Database: Gene Ontology annotations
Description: Any process that initiates the directed movement of a motile cell or organism towards a higher concentration in a concentration gradient of a specific chemical.
Identifier: GO:0050930
Parent terms: is a positive regulation of positive chemotaxis
Aspect: biological process
Evidence codes: IBA biological aspect of ancestor; IEA electronic annotation; ISS sequence or structural similarity

Genes annotated directly (6):
- CXCL8 (C-X-C motif chemokine ligand 8): involved in, IEA; ISS
- IL16 (interleukin 16): involved in, IEA
- NTF3 (neurotrophin 3): involved in, IEA
- SCG2 (secretogranin II): involved in, IEA
- VEGFC (vascular endothelial growth factor C): involved in, IBA; IEA
- VEGFD (vascular endothelial growth factor D): involved in, IBA; IEA

Genes annotated directly: involved in, IBA (4):
- PGF (placental growth factor)
- VEGFB (vascular endothelial growth factor B)
- VEGFA (vascular endothelial growth factor A)
- CXCL12 (C-X-C motif chemokine ligand 12)
